Gene set: INTRINSIC CARDIOMYOPATHY
Species: Homo sapiens
Database: Enrichr library Jensen DISEASES Curated 2025
Set type: genes associated with a disease
Resource: http://diseases.jensenlab.org/

Genes (67):
- CAV3 (caveolin 3)
- PRDM16 (PR/SET domain 16)
- VCL (vinculin)
- ANKRD1 (ankyrin repeat domain 1)
- MYH6 (myosin heavy chain 6)
- GATAD1 (GATA zinc finger domain containing 1)
- KCNE2 (potassium voltage-gated channel subfamily E regulatory subunit 2)
- SNTA1 (syntrophin alpha 1)
- TMPO (thymopoietin)
- TTN (titin)
- MIB1 (MIB E3 ubiquitin protein ligase 1)
- DSG2 (desmoglein 2)
- JUP (junction plakoglobin)
- PLN (phospholamban)
- DSP (desmoplakin)
- ANK2 (ankyrin 2)
- CRYAB (crystallin alpha B)
- MYBPC3 (myosin binding protein C3)
- NEXN (nexilin F-actin binding protein)
- KCNJ2 (potassium inwardly rectifying channel subfamily J member 2)
- RYR2 (ryanodine receptor 2)
- CTNNA3 (catenin alpha 3)
- PRKAG2 (protein kinase AMP-activated non-catalytic subunit gamma 2)
- CALM3 (calmodulin 3)
- TPM1 (tropomyosin 1)
- ABCC9 (ATP binding cassette subfamily C member 9)
- KCNJ5 (potassium inwardly rectifying channel subfamily J member 5)
- TGFB3 (transforming growth factor beta 3)
- TNNC1 (troponin C1, slow skeletal and cardiac type)
- HCN4 (hyperpolarization activated cyclic nucleotide gated potassium channel 4)
- KCNQ1 (potassium voltage-gated channel subfamily Q member 1)
- CALM2 (calmodulin 2)
- MYPN (myopalladin)
- CACNA1C (calcium voltage-gated channel subunit alpha1 C)
- SCN5A (sodium voltage-gated channel alpha subunit 5)
- JPH2 (junctophilin 2)
- PSEN1 (presenilin 1)
- PSEN2 (presenilin 2)
- MYOZ2 (myozenin 2)
- TMEM43 (transmembrane protein 43)
- DES (desmin)
- LDB3 (LIM domain binding 3)
- MYL3 (myosin light chain 3)
- LAMA4 (laminin subunit alpha 4)
- BAG3 (BAG cochaperone 3)
- DTNA (dystrobrevin alpha)
- CALM1 (calmodulin 1)
- MYH7 (myosin heavy chain 7)
- TNNT2 (troponin T2, cardiac type)
- TNNI3 (troponin I3, cardiac type)
- ACTC1 (actin alpha cardiac muscle 1)
- LMNA (lamin A/C)
- SGCD (sarcoglycan delta)
- KCNH2 (potassium voltage-gated channel subfamily H member 2)
- RBM20 (RNA binding motif protein 20)
- DSC2 (desmocollin 2)
- CSRP3 (cysteine and glycine rich protein 3)
- EYA4 (EYA transcriptional coactivator and phosphatase 4)
- DMD (dystrophin)
- ACTN2 (actinin alpha 2)
- AKAP9 (A-kinase anchoring protein 9)
- CALR3 (calreticulin 3)
- MYL2 (myosin light chain 2)
- PKP2 (plakophilin 2)
- SCN4B (sodium voltage-gated channel beta subunit 4)
- KCNE1 (potassium voltage-gated channel subfamily E regulatory subunit 1)
- TCAP (titin-cap)
